Organism: Rattus norvegicus
Source: Gene Ontology annotations
Aspect: molecular function
Evidence codes: IDA direct assay; IEA electronic annotation; ISO sequence orthology; ISS sequence or structural similarity

Genes annotated directly (7):
- Spata18 (spermatogenesis associated 18): enables, ISS; ISO
- Uqcc3 (ubiquinol-cytochrome c reductase complex assembly factor 3): enables, ISS; ISO
- Stoml2 (stomatin like 2): enables, ISS; IEA; ISO
- Opa1 (OPA1, mitochondrial dynamin like GTPase): enables, ISS; ISO
- Rpe65 (retinoid isomerohydrolase RPE65): enables, ISS
- Ckmt2 (creatine kinase, mitochondrial 2): enables, IDA PMID:3972849
- Ucp1 (uncoupling protein 1): enables, ISS

Genes annotated directly: enables, ISO (4):
- Irgm (immunity-related GTPase M)
- Rab11fip3 (RAB11 family interacting protein 3)
- Gsdmd (gasdermin D)
- Atp8b1 (ATPase phospholipid transporting 8B1)

Genes annotated directly: enables, IEA; ISO (4):
Plekhn1, Nme4, Mme, Gsdme

GO term: cardiolipin binding
Binding to cardiolipin.
Identifier: GO:1901612
Parent terms: is a phosphatidylglycerol binding
